Breast_Singer08_06genes
Homo sapiens, GeneSigDB

Table 2 Genes down-regulated in breast cancer-derived stromal fibroblasts Ratio describes the relative expression of a gene as the ratio signal intensity in tumor-derived stomal fibroblasts/signal intensity in fibroblasts derived from non-malignant breast tissue. Difference indicates the absolute difference of array spot densities (in arbitraty units) between both groups

Tissue: Breast
Study organism: Human
Platform: Custom cDNA Array
Source paper: PMID 17899370, Table21

Genes (5):
- ANKRD1 (ankyrin repeat domain 1)
- HSF1 (heat shock transcription factor 1)
- RUNX2 (RUNX family transcription factor 2)
- TGFBR1 (transforming growth factor beta receptor 1)
- TPM1 (tropomyosin 1)
